microRNA set: humoral immune response (GO:0006959)
Species: Mus musculus
Database: miEAA, GO Annotations indirect mature

microRNAs (42):
mmu-miR-106a-5p, mmu-miR-106b-5p, mmu-miR-1192, mmu-miR-125a-5p, mmu-miR-125b-5p, mmu-miR-133a-5p, mmu-miR-139-5p, mmu-miR-146a-3p, mmu-miR-146a-5p, mmu-miR-146b-5p, mmu-miR-17-5p, mmu-miR-1894-5p, mmu-miR-19a-3p, mmu-miR-200b-3p, mmu-miR-200c-3p, mmu-miR-20a-5p, mmu-miR-20b-5p, mmu-miR-218-5p, mmu-miR-223-3p, mmu-miR-24-3p, mmu-miR-26a-5p, mmu-miR-27b-3p, mmu-miR-296-3p, mmu-miR-297a-5p, mmu-miR-298-5p,
mmu-miR-301b-3p, mmu-miR-3076-5p, mmu-miR-3112-5p, mmu-miR-327, mmu-miR-34a-3p, mmu-miR-34a-5p, mmu-miR-34c-5p, mmu-miR-351-5p, mmu-miR-376b-3p, mmu-miR-380-3p, mmu-miR-466l-3p, mmu-miR-495-3p, mmu-miR-5101, mmu-miR-5104, mmu-miR-669d-5p, mmu-miR-7b-5p, mmu-miR-93-5p
